# Striatum-like amygdalar nuclei

Organism: Mus musculus
Source: Enrichr library Allen Brain Atlas
Set type: genes expressed above or below the brain average in a brain structure
Resource: http://www.brain-map.org/

Up-regulated or higher (301):
Acvr2a, Acy1, Adamts13, Adcy5, Adcy6, Adora2a, Aldh18a1, Aldh3b1, Amigo3, Ankmy2, Ap2m1, Hap1, Apln, Arhgap19, Arhgef16, Armc7, Ascc2, Bnc1, Atp2b4, Aup1, Aurkb, Aurkc, Avp, Blcap, Bpifb3,
Bst1, C10ORF35, C10ORF90, C11ORF65, C19ORF43, C2cd2l, C3ORF14, C4ORF26, Calml4, Camk2d, Carm1, Cbx5, Ccdc42, Ccl24, Ccnb1, Ccrl2, Cd163, Cd209a, Cd38, Cdh16, Cdh4, Cdkn2c, Cdo1, Cdrt4, Chek1,
Chl1, Chmp4c, Clip4, Col25a1, Commd5, Cops8, Cpa3, Cpne2, Cpne5, Crhr2, Crtc2, Csrnp2, Cuzd1, Cyb5b, Ddx39b, DEFB116, Deup1, Dhcr7, Dhx30, Dlx6, Doc2b, Dock10, Drd2, Dsg1a, E2f2,
Ebf4, Ecel1, Eefsec, Egln2, Eif2b2, Eif4enif1, Elfn1, Emp3, Emx1, Entpd1, Eps8l1, Epx, Erlec1, Erlin1, Ermap, Esr1, Esr2, Esyt3, Ets2, F13a1, F2rl1, F8, Fam110c, Fbxo10, Fbxo8,
Fcer2a, Fhl1, Fli1, Foxo1, Gabrb1, Gad2, Gadd45b, Galnt11, Galr1, Gata3, Get4, Gjd4, Glra3, Gnat2, Gnaz, Gnpat, Gpc3, Gpr101, Gpr17, Gpr171, Gpr83, Gpr88, Gps2, Gstz1, Ngb,
Hand1, Hes5, Hinfp, Hnf1b, Hoxb8, Ifi35, Ift56, Il17d, Il20, Il25, Il2rg, Il4ra, Ilf2, Ilkap, Inmt, Ino80, Insyn2a, Irak4, Kazn, Elk3, Kdm4b, KIAA2022, Klhl5, Kprp, L2hgdh,
Lamb3, Lcmt1, Lhx6, Lilra5, Lime1, Lmo7, Lrrc25, Lrtm1, Lypd1, Mael, Magel2, Mbtd1, Mc4r, Mcm4, Mcoln2, Meaf6, Mef2a, Mef2b, Mest, Mfng, Mical2, Mnx1, Mogat2, Mrgprx2, Mrpl27,
Mrps5, Myh11, Myh4, N4bp2, Necab2, Negr1, Nle1, Nme4, Noc2l, Npat, Npc2, Npy2r, Nr2e1, Nr2f1, Nr2f6, Nucb2, Nup43, Opn1sw, Oprd1, Otof, Otop3, P2ry12, Pabpn1l, Pak3, Pbld1,
Pbx3, Pcdh18, Pcdh19, Pde6a, Pdyn, Penk, Pex5, Pgbd1, Pglyrp3, Pigm, Piwil1, Plagl1, Plekha1, Pnck, Pnlip, Pnmt, Pnoc, Prlr, Prph, Prr12, Prr15l, Psme1, Rab27a, Rcn1, Riok3,
Rmnd1, Rnpc3, Rnpepl1, Ror2, Rpl21, Rps19, Rps6ka2, Runx1t1, Rybp, Scn5a, Sesn3, Sfxn1, Six3, Slc13a5, Slc18a1, Slc22a14, SLC22A24, Slc23a1, Slc25a32, Slc25a43, Slc31a2, Slc52a2, Slc5a2, Slc5a3, Slco2b1,
Smagp, Smc5, Smpd4, Snrnp27, Sorbs2, Sox2, Spc24, Spem1, Spink1, Ssbp2, Ssr3, Stk26, Svopl, Tac2, Tacr1, Tceal9, Tecta, Tekt3, Tekt4, Tfr2, Tgm6, Thbs3, Tmem11, Tmem120b, Tmem128,
Tmem215, Tmem219, Tmem237, Tmem39b, Tmem9, Tomm6, Trhr, Trib2, Trim26, Tsga10ip, Ucn3, Ucp2, Unc5d, Vil1, Vps54, Vrk2, Wfs1, Wnt5a, Wtip, Xpo7, Xpr1, Zfp473, Zfp92, ZNF483, ZNF613,
Zswim1

Down-regulated or lower (300):
Smc6, Gatad2a, Ccdc97, Abhd10, Acss2, Zbtb40, Cpne1, Lamtor3, Lmf1, Sprr1a, Tektl1, Sowahb, Onecut1, Nfe2l3, Kifc3, Mul1, Zfand2a, Pom121l2, Zfp1, Pptc7, Ndufs1, Oasl2, Lrrc47, Cdk2ap2, Chfr,
Tbcd, Stx6, Ccndbp1, ZNF266, ZNF169, Rtn4ip1, Fn3k, Cabp4, Lamtor2, Mkrn3, S100a4, Tbx3, Snn, G6pdx, Ptx4, Susd3, Nfatc2, Fut4, Dedd2, Dnpep, Psmf1, Ube2u, Fcrla, Apcs, Zdhhc16,
Arhgap12, Ros1, Lrrc8c, Erc1, Dhdds, Kcnmb1, Klhl14, Ehmt1, Tpcn2, Snrnp35, Psmb9, Rabgap1, Kcnj11, Ndufc1, Pcgf3, Klc4, Wnt8b, Atrx, Nol7, Sema7a, Nus1, Srd5a3, Avl9, Kcnh8, Eya3,
ZNF519, Veph1, Hexim2, Cpxm1, Srsf11, Asb13, Stox1, Smarcd2, Oxa1l, Abcb9, Clec5a, Gnb3, Cox7b, Pjvk, C2ORF44, Map3k8, Ubash3a, Pdcd2l, Plaa, Fsip2, Col18a1, Suclg1, Pdcl3, Raf1, C2ORF42,
Ints12, Ccnl1, Fam53c, Ogfod2, Or2b11, Naaladl1, Tbc1d10c, Spry4, Lsp1, Bin3, Or52b4, Tonsl, Ascc1, Inhbb, Dao, Letm2, Ltc4s, Cst8, Rhoj, Rxylt1, Fam81b, Clcn7, Suox, Gtpbp8, Gemin7,
Phf20, Ssu72, Exosc4, Snx19, Bach2, Rd3, Wfikkn1, Mmp7, Marchf11, Sgo2a, Tymp, Slc25a39, Myb, Foxn4, Hspa12b, Ufsp2, Timm23, Ppp1r3f, Aard, Zfp628, Tspan11, Cog5, Yif1b, Dkk4, Osbpl1a,
Cd3g, Sec24b, Pigo, Pstk, Oat, Ube3c, Stk38l, Hecw1, ZNF790, Tsga10, TNFRSF10A, LOC100507656, Cdc50b, Septin2, Tmem132c, Scand1, Grem1, Utp3, Slc61a1, C17ORF74, Tubgcp6, Klhl9, Polr3k, Cxcl3, Dtwd2,
Ccdc28b, Bicd1, Gstm2, Paqr8, Il15ra, Nrbp1, Cebpg, Spef1, C15ORF27, Nr1d2, Fmnl3, Mrpl47, Med18, Cdan1, Rps6ka1, Acp6, Clvs1, C9ORF64, Eml3, Best1, Myc, Fbxl17, Cntn6, Chchd1, Dand5,
Phlpp1, Urod, Cpm, Rnf166, Gbf1, Eif1b, Ccr6, Kcnj8, Jrkl, Rhoa, Llgl1, Fnip2, Ccdc61, Lin52, Chaf1b, Phf5a, Timm10, Mfsd12, Slc39a14, Gys1, Lypla1, Gpr179, Cish, Zfp689, CXORF23,
C1ql4, Gimap4, Fam8a1, C14ORF166, Zfp30, Ddit3, C9orf72, Etfdh, Exog, CCL3L3, Ociad1, Aspm, Itfg2, Slc20a1, Cast, C10ORF88, Zyx, Ruvbl2, Snx6, Map3k4, Nme5, Iars2, Casp9, Psmb2, Sh2d1b1,
Kif13a, Shcbp1, Krt222, Ccdc18, Pde8a, Pacsin3, Mid1, LOC101929469, Larp4, Rinl, Fam170a, Gga3, LOC102723899, Dnmt3a, Lpcat1, Cdc25b, Wnt6, Nt5dc1, Rab39b, C16ORF13, Fam78b, ZNF707, Nploc4, Syt5, Upf2,
Kat5, C2ORF43, Zfp407, Bcar1, Fastkd2, Sfn, Rprd1b, Vegfb, Prkra, Recql5, Rfx7, Cdr2l, Ccl17, Scgn, Etfb, Dguok, Zfp704, Mettl5, Xrra1, Kcp, Pank2, Ccdc138, Nkd1, Adipor2, Ugcg
